GO term: beta-N-acetylglucosaminylglycopeptide beta-1,4-galactosyltransferase activity
Species: Arabidopsis thaliana
Database: Gene Ontology annotations
Description: Catalysis of the reaction: UDP-galactose + N-acetyl-beta-D-glucosaminylglycopeptide = UDP + beta-D-galactosyl-(1->4)-N-acetyl-beta-D-glucosaminylglycopeptide.
Identifier: GO:0003831
Parent terms: is a UDP-galactosyltransferase activity
Aspect: molecular function
Evidence codes: IDA direct assay

Genes annotated directly (1):
- GALS1 (glycosyltransferase family protein (DUF23)): enables, IDA PMID:23243126
